regulation of animal organ morphogenesis
Homo sapiens, miEAA, miRPathDB GO Biological process mature

microRNAs (37):
hsa-miR-376c-3p, hsa-miR-140-5p, hsa-miR-125b-5p, hsa-miR-324-5p, hsa-miR-31-5p, hsa-miR-130a-3p, hsa-miR-451a, hsa-miR-203a-3p, hsa-miR-148a-3p, hsa-miR-214-3p, hsa-miR-9-3p, hsa-miR-200a-3p, hsa-miR-206, hsa-miR-185-5p, hsa-miR-331-3p, hsa-miR-219a-5p, hsa-miR-199a-5p, hsa-miR-29a-3p, hsa-miR-221-3p, hsa-miR-101-3p, hsa-miR-487b-3p, hsa-miR-144-3p, hsa-miR-21-5p, hsa-miR-184, hsa-miR-34a-3p,
hsa-miR-124-3p, hsa-miR-503-5p, hsa-miR-29b-3p, hsa-miR-410-3p, hsa-miR-128-1-5p, hsa-miR-574-3p, hsa-miR-133b, hsa-miR-145-5p, hsa-miR-18a-5p, hsa-miR-744-5p, hsa-miR-146a-5p, hsa-miR-33b-5p
